# IgA immunoglobulin complex (GO:0071745)

Organism: Homo sapiens
Source: miEAA, GO Annotations indirect mature

microRNAs (1):
- hsa-miR-335-5p
